Indapamide Action Pathway
Mus musculus, SMPDB, Enrichment Map gene sets

Identifier: SMP0000110
Note: members projected from human orthologs

Genes (27):
Atp1a1, Atp1a2, Atp1a3, Atp1b1, Atp1b2, Atp1b3, Clcnkb, Nr3c2, Scnn1a, Scnn1b, Scnn1g, Slc12a1, Slc12a3, Slc12a6, Slc14a2, Slc1a1, Slc22a2, Slc22a6, Slc38a4, Slc3a1, Slc3a2, Slc6a20a, Slc7a5, Slc7a6, Slc7a7,
Slc7a8, Slc7a9
